Organism: Homo sapiens
Source: Gene Ontology annotations
Aspect: biological process
Evidence codes: IBA biological aspect of ancestor; IDA direct assay; IEA electronic annotation; IGI genetic interaction; IMP mutant phenotype; ISS sequence or structural similarity

Genes annotated directly (27):
- BMP4 (bone morphogenetic protein 4): involved in, IDA PMID:17600318; IEA
- MAP3K4 (mitogen-activated protein kinase kinase kinase 4): involved in, IDA PMID:9305639
- LEP (leptin): involved in, IDA PMID:24340098
- MIR181B1 (microRNA 181b-1): involved in, IMP (part of cellular response to toxic substance) PMID:23993976
- GADD45A (growth arrest and DNA damage inducible alpha): involved in, IDA PMID:9827804; IBA; IEA
- STK39 (serine/threonine kinase 39): involved in, IMP PMID:10980603; IEA
- HAND2 (heart and neural crest derivatives expressed 2): involved in, IMP (part of cellular response to stress; occurs in adult organism; occurs in heart) PMID:24161931
- AGER (advanced glycosylation end-product specific receptor): involved in, IGI with ComplexPortal:CPX-1134, UniProtKB:P10749 (occurs in entorhinal cortex; regulates long-term synaptic depression) PMID:20739563
- GADD45B (growth arrest and DNA damage inducible beta): involved in, IDA PMID:9827804; IBA; IEA
- DSC2 (desmocollin 2): involved in, IMP PMID:26763450; IEA
- IL1B (interleukin 1 beta): involved in, ISS (occurs in entorhinal cortex; regulates long-term synaptic depression); IEA
- RELL2 (RELT like 2): involved in, IDA PMID:28688764; IEA; IBA
- SASH1 (SAM and SH3 domain containing 1): acts upstream of or within, IMP PMID:23776175
- PRMT1 (protein arginine methyltransferase 1): involved in, ISS
- MFHAS1 (multifunctional ROCO family signaling regulator 1): involved in, IMP PMID:28471450
- MIR181A2 (microRNA 181a-2): involved in, IMP (part of cellular response to toxic substance) PMID:23993976
- RELL1 (RELT like 1): involved in, IDA PMID:28688764; IEA; IBA
- GADD45G (growth arrest and DNA damage inducible gamma): involved in, IDA PMID:9827804; IBA
- OPRK1 (opioid receptor kappa 1): involved in, IEA
- ZC3H12A (zinc finger CCCH-type containing 12A): involved in, IDA PMID:24048733
- PJA2 (praja ring finger ubiquitin ligase 2): involved in, IMP PMID:28471450
- GDF6 (growth differentiation factor 6): involved in, ISS; IEA
- BMP2 (bone morphogenetic protein 2): involved in, IDA PMID:22540193; IEA
- SPI1 (Spi-1 proto-oncogene): involved in, ISS (part of oncogene-induced cell senescence; occurs in hematopoietic cell); IEA
- MIR181D (microRNA 181d): involved in, IMP (part of cellular response to toxic substance) PMID:23993976
- SPHK1 (sphingosine kinase 1): involved in, IDA PMID:23935096
- MINK1 (misshapen like kinase 1): involved in, ISS; IEA

Complexes and other annotated entities (1):
- Amyloid-beta protein 42 oligomeric complex: involved in, IGI with UniProtKB:P10749, AGER (occurs in entorhinal cortex; regulates long-term synaptic depression) PMID:20739563

GO term: positive regulation of p38MAPK cascade
Any process that activates or increases the frequency, rate or extent of p38MAPK cascade.
Identifier: GO:1900745
Synonyms: activation of p38 cascade; activation of p38 MAPK cascade; positive regulation of p38 cascade; positive regulation of p38 MAPK cascade; up regulation of p38 cascade; up regulation of p38 MAPK cascade
Parent terms: is a positive regulation of MAPK cascade; is a regulation of p38MAPK cascade
Regulates: positively regulates p38MAPK cascade
